Organism: Homo sapiens
Source: miEAA, NPInter mature

microRNAs (12):
hsa-miR-27a-3p, hsa-miR-92b-3p, hsa-miR-216a-3p, hsa-miR-25-3p, hsa-miR-137-3p, hsa-miR-92a-1-5p, hsa-miR-128-3p, hsa-miR-27b-3p, hsa-miR-367-3p, hsa-miR-32-3p, hsa-miR-3681-3p, hsa-miR-363-3p

microRNA set: SLC9A7
